GO term: C-X-C chemokine receptor activity
Species: Bos taurus
Database: Gene Ontology annotations
Description: Combining with a C-X-C chemokine and transmitting the signal from one side of the membrane to the other to initiate a change in cell activity. A C-X-C chemokine has a single amino acid between the first two cysteines of the characteristic four cysteine motif.
Identifier: GO:0016494
Parent terms: is a chemokine receptor activity
Child terms with annotated genes: C-X-C motif chemokine 12 receptor activity (1)
Aspect: molecular function
Evidence codes: IEA electronic annotation

Genes annotated directly: enables, IEA (7):
- CXCR1 (chemokine (C-X-C motif) receptor 1)
- CXCR2 (C-X-C motif chemokine receptor 2)
- CXCR3 (C-X-C motif chemokine receptor 3)
- CXCR4 (C-X-C motif chemokine receptor 4)
- CXCR5 (C-X-C motif chemokine receptor 5)
- CXCR6 (C-X-C motif chemokine receptor 6)
- GPR25 (G protein-coupled receptor 25)
